# hsa-miR-513c-5p

Organism: Homo sapiens
Source: DIANA-TarBase v9

Targets supported by Luciferase Reporter Assay (1):
- BTG3 (BTG anti-proliferation factor 3)

Targets supported by PAR-CLIP (47):
AEN, ARID1B, BBX, CLOCK, CRK, EEF1G, EMG1, FGF2, GDI2, GIGYF1, HIF1AN, HMGXB4, KLHL15, KLHL42, LIMA1, MRPL9, NGEF, OTUD1, PNRC1, PPP2CB, PRDX1, RAB28, RAB7A, RC3H2, RNF13,
RXRB, SARAF, SCAF8, SLU7, STARD4, STIL, TIGAR, TMPO, TPD52, TRAM2, UBB, USP22, VOPP1, WDR59, XPO7, YTHDF3, ZCCHC3, ZNF121, ZNF281, ZNF512, ZNF543, ZNF711
